Compounds and their targets, DrugCentral
Organism: Hepatitis C virus genotype 3a (isolate k3a) (HCV)

velpatasvir: Genome polyprotein (Q81495; inhibitor; mechanism of action; pEC50 11.398; polyprotein)
voxilaprevir: Genome polyprotein (Q81495; inhibitor; mechanism of action; pKi 10.18; polyprotein)
